Organism: Homo sapiens
Source: Enrichr library CCLE Proteomics 2020
Set type: proteins with high abundance in a cell line or tissue by mass spectrometry
Resource: https://portals.broadinstitute.org/ccle

Genes (691):
AAR2, AARS1, AASDH, ABCF3, ABHD2, ABHD6, ACAA2, ACAD9, ACAP3, ACP1, ACSL6, ACSM3, ACSS1, ACTMAP, ADAP1, ADCY9, ADI1, ADIRF, ADRA2A, ADSS1, AGAP1, AGPAT5, AGR3, AHCYL1, AHCYL2,
AHR, AIFM2, AIMP2, AK6, AKAP1, AKAP10, AKNA, AKR7A3, AKT2, ALDH1L1, ALG2, ALG3, ALG9, ALX1, AMBP, AMD1, AMT, AMZ2, ANKRD49, APOC3, APOM, APOOL, AQP5, ARCN1, ARF4,
ARFGAP1, ARFGAP2, ARFGEF2, ARHGAP12, ARHGAP4, ARHGAP6, ARHGDIA, ARHGEF38, ARPC5L, ARPIN, ARPP19, ASAP2, ASMTL, ASNS, ATG101, ATG13, ATG4B, ATP2C2, AXIN1, AXIN2, B4GALNT3, BAIAP2L2, BCDIN3D, BCL2L1, BECN1,
BMP4, BNIP2, BNIP3L, BRAT1, BRD9, BRF2, BSDC1, BUB1B, BUD13, BUD23, BUD31, C2CD2L, C2orf68, C4BPA, C5, C7, C9orf85, CA2, CADPS2, CALCOCO2, CAMKMT, CBX4, CCDC134, CCDC77, CCDC9,
CCHCR1, CCNB1, CCNB2, CCNQ, CCZ1, CDAN1, CDHR2, CDO1, CEBPE, CEMIP, CENPB, CEP104, CEP44, CEP72, CERK, CFAP100, CFD, CHMP7, CHN2, CIAO3, CKS2, CLIP2, CLK4, CLUH, CMIP,
COASY, COL9A3, COMMD5, COMMD7, COMMD9, COMP, COPB2, COPE, COPG1, COQ4, CPNE7, CPVL, CRACR2A, CREBRF, CSAD, CTSE, CTU2, CUL5, CUTA, CXCL3, CYB5R2, CYCS, CYP1A1, DAB2IP, DBR1,
DCAF12, DCAKD, DCPS, DDX6, DEF8, DENND10, DESI1, DGKE, DGKH, DGKQ, DHDDS, DHRS11, DIAPH2, DMTF1, DNAJA4, DNAJC7, DOHH, DPH7, DPYSL2, DRG2, DUSP22, DUSP3, DUSP4, DYNLT3, ECE2,
EDAR, EDF1, EEIG1, EEPD1, EHBP1, EHD4, EHF, EIF1AX, EIF2AK1, EIF2AK3, EIF2B4, EIF2B5, EIF2S2, EIF4A2, EIF4E3, EIF4EBP1, ELK1, ELP3, EMX1, ENGASE, ENO2, ENTPD2, ENTPD8, ENTR1, EPB41L4B,
ERI1, ERI3, ERICH1, ESAM, ETS2, F2, F5, FA2H, FABP6, FADD, FAM171B, FAM174B, FAM219B, FAM221A, FAM53B, FAN1, FBXL3, FBXL8, FBXW2, FBXW4, FGFR1, FGFR2, FKBP1A, FMC1, FN3K,
FN3KRP, FOSB, FPR2, FRA10AC1, FTH1, FTSJ1, FUT4, GAGE2A, GAK, GALK2, GARS1, GATM, GC, GDI1, GET4, GFOD1, GFPT1, GGNBP2, GJB1, GK, GKAP1, GLB1L2, GLB1L3, GLS2, GMDS,
GMPR, GOSR2, GPX2, GPX3, GPX4, GRAP, GRID2IP, GRIPAP1, GSDMB, GSK3A, GSTM4, GTPBP2, H1-0, H1-10, HAGHL, HBA1, HBD, HBE1, HDAC5, HERC6, HERPUD1, HEXB, HGF, HHIPL2, HLA-DQB1,
HLA-DRA, HLA-DRB1, HLA-DRB5, HLA-E, HMBS, HOXB6, HS1BP3, HSPA5, HSPA8, HTRA1, ICA1, ICOSLG, IER3IP1, IGFBP4, IGHMBP2, IL10RB, IL33, INPP5D, IQCN, IRAK1, IRF7, IRX5, ISG20, ITIH2, ITPKA,
IVD, JMJD6, JRKL, KANSL1L, KBTBD11, KCNQ1, KCTD14, KIF16B, KIF21B, KLC1, KLF4, KLHDC10, KLHL11, KLHL24, KLHL29, KLK11, KMT5C, KNDC1, KNG1, KPTN, KSR1, KYAT1, LAMP3, LCMT1, LENG1,
LENG8, LGALS4, LIAT1, LIF, LPAR1, LSM14A, LSM14B, LURAP1L, LYZ, MAGEC1, MANEA, MAP1LC3B2, MAP2K3, MAPDA, MAPK11, MAPK8IP3, MAPKAPK5, MASP1, MB21D2, MBNL2, MCF2L, METTL16, MFAP3L, MGAM, MGAT1,
MIA, MID1IP1, MIEN1, MIGA2, MKNK2, MKRN3, MNX1, MOB2, MON1B, MPST, MSRA, MSX1, MT-ATP8, MT-ND2, MTFP1, MTHFR, MTMR4, MTMR6, MTURN, MTUS1, MUC21, MYO1D, NAA50, NADSYN1, NAGK,
NANP, NAPA, NARS1, NCDN, NDUFAF5, NEDD9, NEK3, NEK6, NFASC, NFIC, NFKBIL1, NIPA1, NISCH, NMD3, NMT1, NOS3, NOXA1, NPRL3, NSMF, NT5C3A, NUDCD3, NUDT14, NUDT18, NUDT2, OAF,
OARD1, OSBP, OSBPL2, PAFAH1B1, PAK3, PAK6, PANK2, PAQR3, PATL1, PCSK5, PCTP, PCYT2, PDCD10, PDCD2, PDE5A, PDE8A, PDGFA, PDIA2, PDXP, PFKFB3, PHAF1, PHETA1, PIAS4, PICK1, PIGW,
PIK3C3, PIK3CA, PIK3R1, PIK3R4, PITPNA, PITPNM3, PIWIL2, PLA2G2A, PLA2G7, PLBD1, PLCB4, PLEK2, PLEKHB1, PLEKHG4, PLEKHH3, PLG, PLIN4, PLLP, PLPBP, PMM1, PMM2, POSTN, PPP1R11, PPP1R1B, PPP1R2,
PPP1R35, PPP1R37, PPP2CA, PPP2CB, PPP2R2A, PPP3CC, PREP, PRIM1, PRKAR2A, PRPSAP1, PRPSAP2, PRR5, PRSS2, PSMF1, PSMG3, PTGES2, PTGR2, PTPN21, PTPRH, PTS, PURB, PURG, PXDC1, PYCARD, PYGB,
RAB43, RAB7A, RAC1, RAD1, RALA, RALGAPA2, RAP1GAP2, RAPGEF3, RAPGEF4, RASAL1, RASSF1, RASSF2, RBAK, RBCK1, RBM18, RBP4, RCAN1, REEP4, RENBP, RFK, RGN, RIC1, RIOK3, RMC1, RNF113A,
RNF4, RNF8, RNFT1, RNGTT, RNPEPL1, RP9, RPS6KB1, RPS6KB2, RRAGC, RRM2, RRN3, RUBCN, RUSC2, SAPCD2, SAR1B, SBDS, SCAND1, SCRN2, SDCBP2, SEC16A, SEC23B, SENP8, SEPHS2, SERPINA3, SERPINF2,
SESN2, SGK3, SH3BP2, SH3GLB2, SH3YL1, SHB, SIAE, SIAH1, SIK2, SIRAL1, SIRT2, SIRT7, SLC2A10, SLC2A13, SLC38A5, SLC43A1, SLC43A3, SLC44A4, SLC4A2, SLC6A8, SLC7A6OS, SLC9A3, SLFN13, SLK, SMAD9,
SMCR8, SMG6, SMPD2, SMPD3, SMYD4, SNF8, SNX1, SNX11, SNX12, SNX15, SNX25, SNX3, SNX5, SNX8, SORD, SOS1, SOX1, SPAG9, SPATA13, SPG21, SPINK1, SPIRE2, ST3GAL4, ST6GALNAC1, STAT5A,
STK24, STK25, STOML1, SULT1C4, SURF2, SVEP1, SYT13, TAF7, TANC1, TAX1BP3, TBC1D23, TBC1D24, TCF7, TENT5C, TEPSIN, TET3, TEX11, TFCP2, TFG, TFR2, THADA, THBS2, THBS4, THG1L, TIE1,
TIGD1, TIGD2, TK1, TLNRD1, TMC5, TMEM11, TMEM175, TMEM208, TMEM45B, TMEM97, TMOD2, TNFAIP1, TNKS, TOP1MT, TPPP3, TPRA1, TPRG1L, TRAPPC13, TRDMT1, TREM1, TRIM27, TRPC4AP, TSR2, TSR3, TTBK1,
TTC12, TUBB4B, TUBE1, TXLNG, TXN, TXNL4B, TYW1, UAP1L1, UBA1, UBA5, UBAC1, UBE2Z, UBOX5, UNC5B, UPF3A, USH2A, USP7, UVRAG, VCX3B, VEGFA, VPS26B, VPS26C, VPS29, VPS33A, VPS35,
VPS35L, VPS37A, VTN, WASHC2C, WASHC3, WBP2, WDR13, WDR5B, WIPF2, WIPI2, WWC1, XAGE2, XPO7, YARS1, YKT6, YTHDF1, YWHAH, ZFP1, ZFPM1, ZNF12, ZNF337, ZNF33A, ZNF430, ZNF512, ZNF524,
ZNF544, ZNF580, ZNF587B, ZNF598, ZNF624, ZNF652, ZNF66, ZNF791, ZNF821, ZNF841, ZNG1A, ZNHIT1, ZNHIT2, ZPR1, ZSWIM8, ZZEF1

Set: KATOIII STOMACH TenPx15
